Organism: Saccharomyces cerevisiae S288C
Source: Gene Ontology annotations
Aspect: biological process
Evidence codes: IMP mutant phenotype

Genes annotated directly (1):
- MEF2 (mitochondrial elongation factor MEF2): involved in, IMP PMID:21414316

GO term: regulation of mitochondrial membrane potential
Any process that modulates the establishment or extent of the mitochondrial membrane potential, the electric potential existing across the mitochondrial membrane arising from charges in the membrane itself and from the charges present in the media on either side of the membrane.
Identifier: GO:0051881
Parent terms: is a regulation of membrane potential
